# Tceanc2

Organism: Mus musculus
Source: miEAA, miRTarBase mature

microRNAs (2):
mmu-miR-1931, mmu-miR-382-5p
